flibanserin
Homo sapiens, DrugCentral

Targets (8):
- DRD2 (dopamine receptor D2): pKi 6.516; gpcr
- DRD3 (dopamine receptor D3): pKi 6.439; gpcr
- DRD4 (dopamine receptor D4): antagonist; pKi 8.398; gpcr
- HTR1A (5-hydroxytryptamine receptor 1A): agonist; mechanism of action; pKi 9; gpcr
- HTR2A (5-hydroxytryptamine receptor 2A): antagonist; mechanism of action; pKi 7.31; gpcr
- HTR2B (5-hydroxytryptamine receptor 2B): antagonist; pKi 7.049; gpcr
- HTR2C (5-hydroxytryptamine receptor 2C): antagonist; pKi 7.054; gpcr
- HTR5A (5-hydroxytryptamine receptor 5A): pKi 6.093; gpcr
